Organism: Dictyostelium discoideum
Source: Gene Ontology annotations
Aspect: biological process
Evidence codes: IEA electronic annotation

Genes annotated directly (2):
- galK (hypothetical protein): involved in, IEA
- rbsk (ATP:D-ribose 5-phosphotransferase): involved in, IEA

GO term: carbohydrate phosphorylation
The process of introducing a phosphate group into a carbohydrate, any organic compound based on the general formula Cx(H2O)y.
Identifier: GO:0046835
Parent terms: is a carbohydrate metabolic process; is a phosphorylation
